# common myeloid progenitor cell proliferation

Organism: Danio rerio
Source: ZFIN single-gene phenotypes, by affected structure or process
Aspect: biological process

The multiplication or reproduction of common myeloid progenitor cells, resulting in the expansion of a cell population. A common myeloid progenitor cell is a progenitor cell committed to the myeloid lineage.

Genes whose perturbation gives this phenotype (1):
- kdm6bb (lysine demethylase 6B b): (process quality) WT + MO5-kdm6bb ZDB-PUB-180130-15; (disrupted) rj1Tg + MO5-kdm6bb ZDB-PUB-180130-15

Identifier: GO:0035726
Parent terms: is a cell population proliferation
